Disease: dilated cardiomyopathy 1AA
Species: Caenorhabditis elegans
Database: Alliance of Genome Resources disease annotations
Description: A dilated cardiomyopathy that has material basis in mutation in the ACTN2 gene on chromosome 1q43.
Identifier: DOID:0110428
Synonyms: CARDIOMYOPATHY, DILATED, 1AA, WITH OR WITHOUT LEFT VENTRICULAR NONCOMPACTION; CMD1AA
Parent terms: is a autosomal dominant disease; is a dilated cardiomyopathy
Evidence codes: IEA electronic annotation

Associated genes (1):
- atn-1 (Alpha-actinin, sarcomeric): implicated via orthology, IEA based on ACTN2 (Hsa)
